# drug-induced hepatitis

Organism: Drosophila melanogaster
Source: Alliance of Genome Resources disease annotations
Evidence codes: IEA electronic annotation

Liver disease lasting six months or more, caused by an adverse drug effect. The adverse effect may result from a direct toxic effect of a drug or metabolite, or an idiosyncratic response to a drug or metabolite.

Associated genes (6):
- Cyp303a1 (Cytochrome P450 303a1): implicated via orthology, IEA based on Cyp2e1 (Rno)
- Cyp304a1 (Cytochrome P450 304a1): implicated via orthology, IEA based on Cyp2e1 (Rno)
- Hmgcr (HMG Coenzyme A reductase): implicated via orthology, IEA based on Hmgcr (Rno)
- MRP (Multidrug-Resistance like Protein 1): implicated via orthology, IEA based on ABCC2 (Hsa)
- Cyp305a1 (Cytochrome P450 305a1): implicated via orthology, IEA based on Cyp2e1 (Rno)
- phtm (phantom): implicated via orthology, IEA based on Cyp2e1 (Rno)

Identifier: DOID:2044
Synonyms: chronic hepatitis, drug-induced; chronic hepatitis, drug-related; Drug-Induced Hepatitides; Drug-Induced Liver Injury, Chronic
Parent terms: is a Chemical and Drug Induced Liver Injury; is a Chronic Hepatitis
